Organism: Rattus norvegicus
Source: Gene Ontology annotations
Aspect: molecular function
Evidence codes: IBA biological aspect of ancestor; IEA electronic annotation; ISO sequence orthology; ISS sequence or structural similarity

Genes annotated directly (7):
- Colec11 (collectin sub-family member 11): enables, ISO
- Acr (acrosin): enables, ISS; ISO
- Asgr1 (asialoglycoprotein receptor 1): enables, IBA
- Clec10a (C-type lectin domain containing 10A): enables, IBA
- Fuom: enables, IBA; IEA; ISO
- Selp (selectin P): enables, ISO
- Asgr2 (asialoglycoprotein receptor 2): enables, IBA

GO term: fucose binding
Binding to fucose, the pentose 6-deoxygalactose.
Identifier: GO:0042806
Parent terms: is a monosaccharide binding
